# Human papillomavirus 145 replication protein (gene: E1)

Organism: Homo sapiens
Source: Enrichr library Virus-Host PPI P-HIPSTer 2020
Set type: human proteins that interact, or are predicted to interact, with a virus or viral protein
Resource: http://phipster.org/

Genes (33):
YWHAG RBL1 SFN CSNK2A1 RB1 MDM2 YWHAE ELAVL1 CTNNB1 TERF2 TAP2 ATM STAT1 BRCA1 SIRT1 TARS1 CDK2 NPM1 APP YWHAZ YWHAB TK1 YWHAH TERF1 SQSTM1
FN1 STAT3 VCAM1 GRB2 YWHAQ VCP RBL2 SRC
